Organism: Homo sapiens
Source: ChEA3 tissue library, ovary
Content: genes co-expressed with the factor in samples of this tissue

Co-expressed genes (300):
BEND4, CEP78, AP3S1, DHRS2, ERBB2, RP11-235D19.4, MELK, DNM1L, CTD-2287O16.3, NAE1, SYT16, ZKSCAN8P2, OR13Z3P, RIOX1, CPSF4L, CTD-2561J22.3, SH3GL3, NETO2, OR52Q1P, FGF2, RPL23AP67, SLC25A36P1, CLMP, VCP, CXADRP1,
RP11-447G11.1, TNFSF9, CTC-352P4.1, MFAP3L, RP11-337C18.4, YARS2, AGPS, KPNB1, MIEN1, OR4K12P, DENND5B, RP11-857B24.2, ATG12, ICMT, CTNNA1, OR13Z2P, FAR1, RP11-21I4.3, TRAPPC10, CAPRIN2, C19orf18, AL050303.11, RP11-1365D11.1, RNF145, SNX6P1,
RESF1, RP11-361F19.1, ADNP2, MSANTD2P1, CDC27, CRYGGP, DUXAP8, CENPH, RACGAP1, BUB1B, RFC5, CDCA2, CORO1C, DENR, RP11-2G1.2, STARD3, EZR, GNG12, BNIP3P24, RP11-690D19.4, ABHD3, RP11-515C16.1, RP11-295P22.2, PIGW, SPANXC,
CCDC68, RARS1P1, COX11, NTF6B, RHBDL3, KNSTRN, RRP1B, VN1R8P, SNX19P1, ALX1, NRG1, EXOC2, MTCO2P32, CTD-3018O17.6, NEMP1, H1-6, BEND6, PNMA1, MTCO2P31, TLCD4-RWDD3, DNAJC9, EIF5, CTC-455F18.3, ZNF299P, MRPL49P2,
NUTF2, BLMH, H2BC14, NUDT21, RP11-50I19.1, SSTR5, CDC6, ZNF680P1, RP11-697E23.1, PPP1R1AP2, NMT1, GYG1P2, H2AC14, TMPO, NONO, CBX1, MTATP6P31, TCP1, MEIOC, RP4-595K12.2, TMEM170B, PANK2, TMPRSS15, MAPRE1P3, TUBAL3,
PGBD1, PSMD1, RP11-554D15.2, TWSG1, CCNB1, PYGB, SAE1, RPAP3, RHOT1P3, SLC25A3, AL590762.7, PSMC3IP, FEZ2, FLNA, NPFFR2, MTCL1, RP11-163O19.8, RP11-471M2.4, SNAPC1, PPP1R1B, RP5-874C20.7, NGEF, VN1R70P, HCG4, ATP5PBP5,
OR2AD1P, SHCBP1, LRRC59, MGAT2, RHOBTB3, NUP93, RP11-278C7.2, RP11-758B24.1, SLC7A11, PSMA1, AF196972.3, GNAI3, TTL, PTPN11, H3C3, AC119403.1, MTND4LP20, TTBK2, RAB23, MFF, GIP, SYCE2, RP11-640N20.1, CCT2, SNX9,
CLTC, CCNA2, PI4K2B, CEP85, CGB5, ZNF582, OR2N1P, ANXA1, C9orf40, FAM168B, CALHM3, DYNC1LI2, VPS35, SET, VDAC3, TUBB, GALNT1, RAN, RFESDP1, DDIAS, PSMD3, UNG, MTERF2, RAB9BP1, PARP16,
PRC1, LIMA1, UTP18, SMG8, CTB-75G16.1, NUP54, KIF18BP1, ZNF606, LDHA, NAA35, CKAP5, MRPS27, RP11-468E2.6, DLC1, CTC-479C5.11, BNIP3P4, AGPAT4, M1AP, TIGD2, ELOVL2, VAMP3, GTF2IP2, PBK, SNRNP48, RP11-173A8.2,
GJC1, KBTBD11, ENO1, RP11-325L12.5, DHFR, PDXK, H3C2, CD70, PPP4R1, ACSL3, ATXN1L, RP11-197B12.1, BLTP3B, AATF, H2BC17, FANCI, MIB1, RAP1GDS1, RP4-800M22.1, AAGAB, SMARCD1, PRDX1, XRCC6, AC018804.6, ISCA1,
ZFP91, RP11-588H23.5, B3GLCT, STMN1P1, RP11-170N16.2, BNIP3P38, NKX3-2, RNFT1, HYLS1, EDC4, YWHAH, ULBP3, ZNF263, UGT2B26P, RP3-323K23.3, KPNA2, TLCD4, ZNF204P, CBFB, TTK, RP11-213G2.5, ZNF726, COX7B2, ZNF602P, RP11-613C6.4,
GINS3, MTRF1L, RP11-561N12.8, GINS1, PRDM13, F3, PSMA5, DNAJC19P9, GTF3C4, GJA3, WDR33, PINK1, RPL23AP1, SLC25A14P1, H3C10, ADAT1, RP11-560O20.1, RP11-7F17.1, RBBP9, H2BC13, CIBAR1, ZNF542P, TRIM58, HOXA13, S100A6

Transcription factor: TCF24 (transcription factor 24)
